Organism: Homo sapiens
Source: Enrichr library Rummagene kinases
Set type: gene sets mined from supplementary tables of open-access papers
Resource: https://rummagene.com/

Genes (16):
BUB1B, EXOSC9, EXOSC5, NOTCH1, JUN, CREM, AGT, TUBB1, EXOSC10, MAPK1, EXOSC1, PCNA, MCM3, FOS, MRTO4, HRAS

Gene set: PMC6363629-12192 2018 954 MOESM5 ESM.xlsx-Heart-HS 1 MAP3K14
Study: PMC6363629
